Organism: Homo sapiens
Source: Harmonizome dataset GAD Gene-Disease Associations
Set type: disease
Association: gene-disease associations curated from genetic association studies
Measurement: genetic association by data aggregation from genome-wide association and other genetic association studies

Genes (28):
APOE, ARID3B, ARID5B, ATP2B1, ATXN2, CABCOCO1, CACNB2, CFAP299, CPLX3, CSK, CYP1A1, CYP1A2, FGF5, INSR, LMAN1L, MECOM, PHB1, PLEKHA7, PRDM8, RHOBTB1, RTKN2, SH2B3, TBX3, TBX5, TMEM26,
ULK3, ULK4, ZNF652

Gene list: diastolic blood pressure
PRESSURE of the BLOOD on the ARTERIES and other BLOOD VESSELS. (Experimental Factor Ontology, EFO_0004325)
